Phenotype: Neonatal seizure
Species: Homo sapiens
Database: Human Phenotype Ontology gene annotations
Description: A seizure occurring within the neonatal period (28 days beyond the full term date).
Identifier: HP:0032807
Parent terms: is a Seizure
Child terms with annotated genes: Neonatal seizure with electrographic correlate (5)

Genes with this phenotype in their diseases (12):
- KCNQ2 (potassium voltage-gated channel subfamily Q member 2): Self-limited neonatal epilepsy (ORPHA:1949, very frequent); Self-limited neonatal/infantile epilepsy (ORPHA:140927, frequent); Self-limited infantile epilepsy (ORPHA:306, very frequent)
- CDKL5 (cyclin dependent kinase like 5): Atypical Rett syndrome (ORPHA:3095, frequent)
- MECP2 (methyl-CpG binding protein 2): Atypical Rett syndrome (ORPHA:3095, frequent)
- EIF2AK2 (eukaryotic translation initiation factor 2 alpha kinase 2): dystonia 33 (OMIM:619687, 1/12)
- SMC1A (structural maintenance of chromosomes 1A): Atypical Rett syndrome (ORPHA:3095, frequent)
- NTNG1 (netrin G1): Atypical Rett syndrome (ORPHA:3095, frequent)
- SCN8A (sodium voltage-gated channel alpha subunit 8): Self-limited infantile epilepsy (ORPHA:306, very frequent)
- GABBR2 (gamma-aminobutyric acid type B receptor subunit 2): Atypical Rett syndrome (ORPHA:3095, frequent)
- MCCC1 (methylcrotonyl-CoA carboxylase subunit 1): 3-methylcrotonyl-CoA carboxylase 1 deficiency (OMIM:210200, 1/1)
- PRRT2 (proline rich transmembrane protein 2): Self-limited infantile epilepsy (ORPHA:306, very frequent)
- KCNQ3 (potassium voltage-gated channel subfamily Q member 3): Self-limited neonatal epilepsy (ORPHA:1949, very frequent); Self-limited infantile epilepsy (ORPHA:306, very frequent)
- SCN2A (sodium voltage-gated channel alpha subunit 2): Self-limited neonatal/infantile epilepsy (ORPHA:140927, frequent); Self-limited infantile epilepsy (ORPHA:306, very frequent)
